heme export
Xenopus tropicalis, Gene Ontology annotations

The directed movement of heme out of a cell or organelle.

Identifier: GO:0097037
Parent terms: is a heme transport
Aspect: biological process
Evidence codes: IBA biological aspect of ancestor

Genes annotated directly (2):
- flvcr1 (FLVCR choline and heme transporter 1): involved in, IBA
- flvcr2 (FLVCR choline and putative heme transporter 2): involved in, IBA
